lamp1
Homo sapiens, Harmonizome dataset GeneRIF Biological Term Annotations

lysosomal-associated membrane protein 1. The protein encoded by this gene is a member of a family of membrane glycoproteins. This glycoprotein provides selectins with carbohydrate ligands. It may also play a role in tumor cell metastasis. [provided by RefSeq, Jul 2008] (NCBI Entrez Gene Database, 3916)

Set type: biological term
Association: gene-biological term associations from literature-supported statements describing functions of genes
Measurement: association by literature curation

Genes (17):
CALR CANX CTSD CXCL8 EGFR EZR ICAM1 ICAM2 IRAK2 LAMP1 LAMP2 LAMP3 LGALS3 LOC646506 MIR184 MIR373 NUCLEOLIN
